Organism: Homo sapiens
Source: Enrichr library Jensen COMPARTMENTS
Set type: proteins located in a subcellular compartment
Resource: http://compartments.jensenlab.org/

Genes (139):
ACKR5 ACTA2 ADCY5 ADGRL2 AK3 AK4 AK9 APC2 APEX1 ARHGEF4 ARPP21 ATP12A ATP4A ATP5F1E BCAT1 BFSP2 BLVRB BMPR2 CA1 CACNA1A CARS2 CBX8 CDC5L CEBPZ CELF3
CGA CHIC2 CLCN2 CNTN3 COL2A1 COQ6 CPA1 CPA2 CPLX1 CPOX CTNNBL1 CTU1 CXXC5 CYP24A1 CYP26A1 DCPS DDX5 DECR1 DGAT2L6 DHRS4 DHX9 DUSP13B EBP ECI1 EDIL3
EFS EPHB2 EREG ETHE1 F2 FAAH FBP1 FBP2 FDPS FDX1 FDXR FES FOXH1 GAPDH GDF6 GFM2 GPR152 HACD3 HIVEP3 HRC IGSF8 KCNF1 KRT23 KRT33A LAG3
LGALS3BP LHFPL5 LMOD1 LTBP3 ME3 MED4 MEP1A MFSD11 MGAM MT-CYB MT-TD MT-TK NAT8 NFS1 NFU1 NFYB NFYC NOA1 NOD2 OTOR PARVA PC PDIA2 PERP PGP
PPAN PPIA PPOX PRB1 PRDM10 PSCA PSEN1 PTGDR RPS14 RPS18 SAMHD1 SAR1B SDHAF2 SDSL SERPINA1 SHMT1 SLC25A5 SMAD4 SNRNP40 SPX SRRM2 SSR2 STOM TAB1 TAB2
TACSTD2 TCF15 TNFRSF11A TP53INP1 TXN TYRP1 UNK UQCRFS1 WDTC1 WHR1 WIPF1 XK YJU2B YME1L1

Gene set: Photosystem I
